Organism: Homo sapiens
Source: DoRothEA, low-confidence levels D and E
Confidence scale: A (highest, curated) to E (lowest, predicted from motifs or co-expression)

Confidence E, positive mode of regulation (274):
ZNF136, MYEF2, DENND5B, STARD9, NOP10, SRRM1, GOLGA8R, GSTM2, PSMD1, TEX56P, XPC, MC1R, TTC23L, FH, CCDC85C, GARNL3, CHAC2, BOLA3, UBR5, SNX11, SNF8, COX5A, SLC4A5, XRN1, FRRS1L,
LURAP1, PEDS1, ZBTB8B, GNL1, NEXMIF, HACE1, ZNF273, USP11, EPM2AIP1, POU6F1, TUT4, SLC25A36, VAMP4, NDUFS6, MTCH2, ZNF556, TNIK, ATG14, AP2S1, GATAD2B, ZBTB5, ATP5MC1, WDPCP, DNHD1, BRWD1,
NKTR, ALG3, ZNF529, ATG2B, ANKHD1, RADX, BEGAIN, ANKRD36C, ERBB4, ZNG1A, NF1, ZNF292, PLEKHH2, CRY2, PFN1, PRDM5, ZMAT1, UPB1, VIPR2, MECP2, GPATCH2L, SAE1, STRC, FPGT-TNNI3K, FSIP2,
TRIM73, PSMD14, SPAG9, CEP95, MIPOL1, POLR2L, ENTREP1, P4HB, CDK2AP2, ZC3H11D, DRC5, LRRC49, GOLGA6L4, PER3, NOS2, DZIP1, AVEN, APRT, WDR91, VDAC1, NHP2, CFAP91, MRNIP, TMEM130, GPRASP1,
NICN1, DSCAML1, CYP4X1, ZNF665, TNRC6C, PIGL, EFHC1, ATP9B, NBEA, ZKSCAN8, COQ2, CAPN7, TXNDC9, FXYD7, SLC3A1, ZNF516, GTF3A, SLC25A27, CNTN1, CMYA5, TRPC1, ZBTB20, POLE4, DPH3, PHF1,
MARCHF6, LTBP3, LENG8, CD47, CHIC1, TBC1D32, ARMCX4, ANKRD36, LDB1, AMZ1, RICTOR, LUC7L3, GDI2, SSNA1, HYDIN, CYC1, DMC1, RORA, ICA1L, CCT5, MYLK3, ATP5F1E, LRP6, KIZ, AFDN,
CENPC, MRPS15, MSI2, CCT3, MRPL15, BAZ2A, PHF8, CCDC171, JAKMIP3, RRAGB, PHB1, EFCAB6, POU2F1, KMT2A, ZNF333, PHF2, ZNF496, MTR, CRYZL1, RIMKLB, CCDC57, RPS6KA5, CHD6, RPS6KA4, MRPS16,
HERC5, KY, ARMC6, PCDHGA5, SH3BGRL3, GPLD1, PSMC3, PLEKHA5, ZC3H12B, TIMM10, ZNF451, LUC7L2, KPNA5, DCAF16, COG1, NEK5, DDX24, PRPF40B, ZNF83, YTHDC1, SCFD2, PSD2, OSTC, PRRT2, SLC61A1,
TTC32, MBD5, CTSF, TNKS, MAB21L3, ANKRD36B, MCF2L2, SEMA4A, ARPC4, SLC27A4, GCC2, TRMT11, GTF3C6, WSB2, PRKAA2, LONRF3, SIN3B, CA14, RGPD5, PPIA, JMY, PHC3, CEP57, IDS, CPLANE1,
PLOD3, BEND5, AFF4, LRP2BP, JPT1, LRRIQ1, FAM228B, GNB5, TRIM33, LASP1NB, ZMYM2, SLC23A2, GPRASP2, ZCWPW2, SLC13A3, PPP1CA, EVC, ZNF445, TTBK2, DLG2, EDC4, CISD3, FBXL13, EEF2KMT, ZSCAN18,
DMAC2, TUB, TUBG1, RPP40, MPP2, ZNF791, PSIP1, KIAA1328, IQUB, ZC3H6, RFX3, ADSL, PPIL1, ULK1, PER2, TMEM250, DOP1A, BRWD3, CDHR5, BEAN1, NDUFB3, SLC35A4, TIMM8B, DNAH7

Transcription factor: ZNF483 (zinc finger protein 483)
